Relations of Homo sapiens CTPS1 in curated interaction databases, through Pathway Commons

CTPS1 interacts with AAR2 (BioGRID) [PMID 28515276]; ACE2 (BioGRID) [PMID 36057605]; ACO1 (BioGRID) [PMID 22863883]; ACTG1 (BioGRID) [PMID 35831314]; AIMP2 (BioGRID) [PMID 35546148]; ANKRD55 (BioGRID) [PMID 31620119]; ARRB2 (IntAct/BioGRID) [PMID 17620599]; ATP6V1E1 (BioGRID) [PMID 35271311]; AURKA (BioGRID) [PMID 23443559]; BAP1 (BioGRID) [PMID 35446349]; BCAR3 (IntAct) [PMID 17353931]; BCL2L14 (IntAct/BioGRID) [PMID 30833792]; BIRC3 (BioGRID) [PMID 30948266]; BRCA1 (BioGRID) [PMID 26831064]; BRD7 (BioGRID) [PMID 30940648]; C9orf78 (BioGRID) [PMID 35241646]; CALCOCO2 (BioGRID) [PMID 33545068]; CALM1 (BioGRID) [PMID 35831314]; CALM2 (BioGRID) [PMID 35831314]; CALM3 (BioGRID) [PMID 35831314]; CAND1 (IntAct/BioGRID) [PMID 21145461]; CCNF (BioGRID) [PMID 36114006]; CDK2 (BioGRID) [PMID 21319273]; CFAP298 (BioGRID) [PMID 35271311]; CFTR (IntAct/BioGRID) [PMID 26618866, 29924966, 31324722, 36012204].
CTPS1 interacts with CIC (BioGRID) [PMID 29844126]; CLNS1A (BioGRID) [PMID 22863883]; COPS5 (IntAct/BioGRID) [PMID 21145461, 31950832]; CPSF3 (BioGRID) [PMID 35831314]; CS (BioGRID) [PMID 22863883]; CSAG2 (IntAct) [PMID 32761762]; CSAG3 (IntAct) [PMID 32761762]; CTBP2 (BioGRID) [PMID 26344197]; CTPS2 (IntAct/BioGRID) [PMID 28514442, 32296183, 33961781, 35271311]; CUL1 (IntAct/BioGRID) [PMID 21145461]; CUL2 (IntAct/BioGRID) [PMID 21145461]; CUL3 (IntAct/BioGRID) [PMID 21145461, 35563538]; CUL4B (IntAct/BioGRID) [PMID 21145461]; CUL5 (IntAct/BioGRID) [PMID 21145461]; CYLD (BioGRID) [PMID 27591049, 31067453]; DCTPP1 (BioGRID) [PMID 22863883]; DDRGK1 (BioGRID) [PMID 32807901]; DDX3X (BioGRID) [PMID 34445801]; DFFA (BioGRID) [PMID 22863883]; DPF3 (BioGRID) [PMID 35945219]; EFTUD2 (BioGRID) [PMID 28515276]; EGLN3 (BioGRID) [PMID 26972000]; EIF4B (BioGRID) [PMID 26344197]; EIF4G1 (BioGRID) [PMID 35831314]; ERCC2 (BioGRID) [PMID 26344197].
CTPS1 interacts with ESR2 (BioGRID) [PMID 29509190]; EXOSC4 (BioGRID) [PMID 35831314]; EZH2 (BioGRID) [PMID 36517590]; FAM107A (IntAct) [PMID 17353931]; FBXO32 (BioGRID) [PMID 33462405]; FBXO6 (BioGRID) [PMID 22268729]; GABARAP (IntAct) [PMID 20562859]; GABARAPL1 (IntAct) [PMID 20562859]; GABARAPL2 (IntAct/BioGRID) [PMID 20562859, 29149599]; GINS3 (BioGRID) [PMID 22863883]; GLDC (BioGRID) [PMID 34244482]; GLUL (BioGRID) [PMID 35271311]; GMPS (BioGRID) [PMID 26344197]; GRN (IntAct) [PMID 26370502]; GSK3B (BioGRID) [PMID 30711629]; GSPT1 (BioGRID) [PMID 35271311]; H2AC14 (IntAct/BioGRID) [PMID 30021884]; HDAC2 (BioGRID) [PMID 30737378]; HLA-B (IntAct) [PMID 17353931]; HLA-C (IntAct) [PMID 17353931]; HSD17B10 (IntAct/BioGRID) [PMID 29128334]; HSPA1A (BioGRID) [PMID 32687490]; HSPA1B (BioGRID) [PMID 32687490]; HSPA7 (BioGRID) [PMID 32687490]; HSPA8 (BioGRID) [PMID 32687490].
CTPS1 interacts with HSPA9 (BioGRID) [PMID 35831314]; HSPH1 (BioGRID) [PMID 35831314]; IKBKE (IntAct) [PMID 17353931]; IMPDH1 (BioGRID) [PMID 26344197]; IMPDH2 (BioGRID) [PMID 26344197]; KDF1 (BioGRID) [PMID 32239614]; KIF23 (BioGRID) [PMID 31586073]; KLC1 (BioGRID) [PMID 35831314]; LARP1 (BioGRID) [PMID 35831314]; LCA5 (IntAct/BioGRID) [PMID 26638075]; LINC01554 (BioGRID) [PMID 30809309]; LRRK2 (IntAct) [PMID 31046837]; MAGEL2 (BioGRID) [PMID 34265304]; MAP1LC3A (IntAct) [PMID 20562859]; MAP1LC3B (IntAct/BioGRID) [PMID 20562859, 29149599]; MAP2K3 (IntAct/BioGRID) [PMID 31980649]; MCM2 (BioGRID) [PMID 25963833]; MECOM (BioGRID) [PMID 30462309]; METAP2 (BioGRID) [PMID 35271311]; MOB3C (BioGRID) [PMID 37536630]; MRPL20 (BioGRID) [PMID 35271311]; MTREX (BioGRID) [PMID 26344197]; MYC (IntAct/BioGRID) [PMID 17353931, 21150319, 29467282, 35013218]; MYCN (BioGRID) [PMID 35013218]; NAA40 (BioGRID) [PMID 33916271].
CTPS1 interacts with NEDD8 (IntAct/BioGRID) [PMID 21145461]; NEK7 (IntAct/BioGRID) [PMID 32707033]; NMD3 (BioGRID) [PMID 26344197]; NR2C2 (BioGRID) [PMID 30463901]; NRBP1 (BioGRID) [PMID 35831314]; NTRK1 (BioGRID) [PMID 25921289]; OFD1 (IntAct/BioGRID) [PMID 26638075]; OTUB1 (IntAct/BioGRID) [PMID 26752685]; PAPSS1 (BioGRID) [PMID 22863883]; PDCD10 (BioGRID) [PMID 26344197]; PHB1 (BioGRID) [PMID 27025967]; PHLPP1 (BioGRID) [PMID 33397691]; PIH1D1 (BioGRID) [PMID 28515276]; PINK1 (BioGRID) [PMID 31300519]; PINX1 (IntAct) [PMID 17353931]; PKM (BioGRID) [PMID 22863883]; PLCG1 (BioGRID) [PMID 26344197]; PLD6 (BioGRID) [PMID 35007762]; PLEKHA4 (BioGRID) [PMID 31091453]; POLR1C (BioGRID) [PMID 22939629]; PPEF1 (IntAct/BioGRID) [PMID 28330616]; PPP1CB (BioGRID) [PMID 35831314]; PPP5C (BioGRID) [PMID 22863883]; PRKAB1 (IntAct) [PMID 17353931]; PRKN (BioGRID) [PMID 35256949, 35509820].
CTPS1 interacts with PRMT1 (BioGRID) [PMID 26344197]; PRMT5 (BioGRID) [PMID 26344197]; PRPF8 (BioGRID) [PMID 28515276]; PSMA3 (BioGRID) [PMID 22079093]; PSMD7 (BioGRID) [PMID 35831314]; PSME3 (BioGRID) [PMID 35831314]; PTBP3 (IntAct) [PMID 22575643]; PUS7 (BioGRID) [PMID 26344197]; RAD21 (BioGRID) [PMID 22145905]; RAF1 (IntAct) [PMID 37045861]; RBM28 (BioGRID) [PMID 22939629]; RBM39 (BioGRID) [PMID 28302793]; RECQL4 (BioGRID) [PMID 29229926]; RIN3 (IntAct/BioGRID) [PMID 32552912]; RNF123 (BioGRID) [PMID 29676528]; RNF169 (IntAct) [PMID 21252943]; RPGRIP1L (IntAct/BioGRID) [PMID 26638075]; RTF2 (BioGRID) [PMID 26344197]; RUNX1 (BioGRID) [PMID 28533407]; SNAI1 (BioGRID) [PMID 29331416]; SNCA (BioGRID) [PMID 36634849]; SNU13 (BioGRID) [PMID 26344197]; SNX2 (BioGRID) [PMID 26344197]; SNX3 (IntAct/BioGRID) [PMID 26496610]; SPRTN (BioGRID) [PMID 33567341].
CTPS1 interacts with SQSTM1 (BioGRID) [PMID 33545068]; STAU1 (BioGRID) [PMID 30948266]; STIP1 (BioGRID) [PMID 33239621]; STRAP (BioGRID) [PMID 26344197]; SUGP1 (BioGRID) [PMID 35271311]; TIFAB (IntAct) [PMID 32101751]; TIGD3 (IntAct/BioGRID) [PMID 28514442, 33961781]; TIPARP (BioGRID) [PMID 35439318]; TMPO (BioGRID) [PMID 28902428]; TRAF6 (IntAct/BioGRID) [PMID 17353931]; TRIM25 (BioGRID) [PMID 29117863]; TRIM28 (BioGRID) [PMID 29955894]; TRIM33 (BioGRID) [PMID 36261009]; TRIM67 (BioGRID) [PMID 36215168]; TRMT1 (BioGRID) [PMID 26344197]; TSN (BioGRID) [PMID 26344197]; TTC4 (BioGRID) [PMID 26344197]; TUBGCP3 (BioGRID) [PMID 23443559]; TXNIP (BioGRID) [PMID 29378950]; UBA1 (BioGRID) [PMID 22863883]; UBA6 (BioGRID) [PMID 22863883, 26344197]; UBR5 (BioGRID) [PMID 32867711]; UBXN1 (BioGRID) [PMID 22863883]; UFL1 (BioGRID) [PMID 32807901]; USP11 (BioGRID) [PMID 33567341].
CTPS1 interacts with VCL (BioGRID) [PMID 22863883]; VCP (BioGRID) [PMID 35562734]; VIRMA (BioGRID) [PMID 29507755]; WDR36 (BioGRID) [PMID 26344197]; WWOX (BioGRID) [PMID 30619736]; YWHAB (IntAct) [PMID 17353931]; YWHAG (IntAct/HPRD) [PMID 15324660, 17353931]; YWHAQ (BioGRID) [PMID 15161933]; YWHAZ (IntAct) [PMID 15161933]; ZRANB1 (BioGRID) [PMID 35944360].